# delta7-sterol 5(6)-desaturase activity

Organism: Canis lupus familiaris
Source: Gene Ontology annotations
Aspect: molecular function
Evidence codes: IBA biological aspect of ancestor; IEA electronic annotation

Catalysis of the reaction: a Delta(7)-sterol + 2 Fe(II)-[cytochrome b5] + O2 + 2 H+ = a Delta(5),Delta(7)-sterol + 2 Fe(III)-[cytochrome b5] + 2 H2O.

Genes annotated directly (1):
- SC5D (sterol-C5-desaturase): enables, IBA; IEA

Identifier: GO:0050046
Synonyms: lathosterol oxidase activity
Parent terms: is a sterol desaturase activity
